Disease: reflex epilepsy
Species: Mus musculus
Database: Alliance of Genome Resources disease annotations
Description: A variable age at onset electroclinical syndrome that is consistently induced by identifiable and objective-specific triggers, which may be an afferent stimulus or by the patient's own activity.
Identifier: DOID:2548
Synonyms: AGS; cursive epilepsy; Cursive Reflex Epilepsy (Running); Decision Making Reflex Epilepsy; eating-induced epilepsies; Eating Induced Epilepsy
Parent terms: is a variable age at onset electroclinical syndrome
Evidence codes: IEA electronic annotation

Associated genes (3):
- Abat (4-aminobutyrate aminotransferase): implicated via orthology, IEA based on Abat (Rno)
- Kcnj10 (potassium inwardly-rectifying channel, subfamily J, member 10): marker via orthology, IEA based on Kcnj10 (Rno)
- Trpv1 (transient receptor potential cation channel, subfamily V, member 1): implicated via orthology, IEA based on Trpv1 (Rno)
